Structure: AS4
Species: Caenorhabditis elegans
Database: Alliance of Genome Resources curated wild-type expression
Description: Ventral cord motor neuron, innervates dorsal muscles, no ventral counterpart
Identifier: WBbt:0003912
Parent terms: is a ventral cord neuron; is a AS neuron

Genes expressed here (33):
- ace-2 (Carboxylic ester hydrolase): (Nematoda Life Stage, in situ reporter) PMID:26705699
- ceh-100 (Homeobox domain-containing protein): (L4 larva Ce, expression assay) PMID:32814896
- ceh-13 (Homeobox protein ceh-13): (L4 larva Ce, in situ reporter) PMID:32814896
- ceh-18 (Homeobox protein ceh-18;POU domain protein): (L4 larva Ce, in situ reporter) PMID:32814896
- ceh-20 (Homeobox protein ceh-20): (L4 larva Ce, expression assay) PMID:32814896
- ceh-21 (Homeobox protein ceh-21): (L4 larva Ce, in situ reporter) PMID:32814896
- ceh-30 (Homeobox protein ceh-30): (L4 larva Ce, in situ reporter) PMID:32814896
- ceh-38 (Homeobox protein ceh-38;One cut domain family member): (L4 larva Ce, in situ reporter) PMID:32814896
- ceh-39 (Homeobox protein ceh-39): (L4 larva Ce, in situ reporter) PMID:32814896
- ceh-41 (Homeobox domain-containing protein): (L4 larva Ce, in situ reporter) PMID:32814896
- ceh-44 (Homeobox protein cut-like ceh-44): (L4 larva Ce, expression assay) PMID:32814896
- ceh-48 (One cut domain family member): (L4 larva Ce, in situ reporter) PMID:32814896
- ceh-58 (Homeobox domain-containing protein): (L4 larva Ce, expression assay) PMID:32814896
- ceh-74 (Homeobox domain-containing protein): (L4 larva Ce, in situ reporter) PMID:32814896
- ceh-82 (Homeobox domain-containing protein): (L4 larva Ce, in situ reporter) PMID:32814896
- ceh-88 (Homeobox domain-containing protein): (L4 larva Ce, in situ reporter) PMID:32814896
- ceh-89 (Homeodomain-only protein): (L4 larva Ce, expression assay) PMID:32814896
- cho-1 (High-affinity choline transporter 1): (Nematoda Life Stage, in situ reporter) PMID:26705699
- coq-8 (Atypical kinase coq-8, mitochondrial): (Nematoda Life Stage, in situ reporter) PMID:16412698
- exc-7 (RRM domain-containing protein): (Nematoda Life Stage, immunohistochemistry) PMID:10403820
- lin-39 (Homeobox protein lin-39): (Nematoda Life Stage, expression assay) PMID:31902393; (Nematoda Life Stage, in situ reporter) PMID:35226663; 1 more
- lin-41 (Protein lin-41): (Nematoda Life Stage, expression assay) PMID:35622497
- mab-5 (Homeobox protein mab-5): (L4 larva Ce, in situ reporter) PMID:32814896
- nsy-7 (Transcription factor nsy-7): (L4 larva Ce, in situ reporter) PMID:32814896
- unc-17 (Vesicular acetylcholine transporter unc-17): (Nematoda Life Stage, in situ reporter) PMID:26705699
- unc-3 (Transcription factor unc-3): (Nematoda Life Stage, expression assay) PMID:31902393
- unc-4 (Homeobox protein unc-4): (L4 larva Ce, expression assay) PMID:32814896
- unc-53 (Adapter protein unc-53;Calponin-homology (CH) domain-containing protein): (Nematoda Life Stage, in situ reporter) PMID:12091307
- unc-55 (Nuclear hormone receptor unc-55): (Nematoda Life Stage, in situ reporter) PMID:23376536
- unc-62 (Homeobox protein unc-62): (L4 larva Ce, in situ reporter) PMID:32814896
- unc-8 (Degenerin unc-8): (Nematoda Life Stage, in situ reporter) PMID:33378642
- zag-1 (Zinc finger E-box-binding homeobox protein zag-1): (L4 larva Ce, in situ reporter) PMID:32814896
- zfh-2 (Zinc Finger and Homeobox;Zinc finger homeobox protein 4;Zinc finger protein): (L4 larva Ce, expression assay) PMID:32814896
